# Elevated circulating monomethyl sterol concentration

Organism: Homo sapiens
Source: Human Phenotype Ontology gene annotations

Concentration of monomethylsterols (such as 4alpha-monomethylsterol) in the blood circulation above the upper limit of normal.

Genes with this phenotype in their diseases (1):
- MSMO1 (methylsterol monooxygenase 1): microcephaly-congenital cataract-psoriasiform dermatitis syndrome (OMIM:616834, 1/1)

Identifier: HP:6000753
Parent terms: is a Abnormal circulating lipid concentration
